# ALOX12

Organism: Homo sapiens
Source: Harmonizome dataset Pathway Commons Protein-Protein Interactions
Set type: interacting protein
Association: protein-protein associations from low-throughput or high-throughput protein-protein interaction data
Measurement: association by data aggregation

arachidonate 12-lipoxygenase.  (NCBI Entrez Gene Database, 239)

Genes (7):
ITGB4 LMNA KRT5 KAT5 PLA2G2A TRIB1 KRT85

Link: http://www.ncbi.nlm.nih.gov/gene/239
